Organism: Mus musculus
Source: Gene Ontology annotations
Aspect: biological process
Evidence codes: IEA electronic annotation; ISO sequence orthology

Genes annotated directly (2):
- Shc1 (src homology 2 domain-containing transforming protein C1): involved in, ISO
- Ednrb: involved in, ISO; IEA

Further genes annotated to more specific terms (13):
- Irs2 (insulin receptor substrate 2)
- Kdm6a (lysine (K)-specific demethylase 6A)
- Klf4 (Kruppel-like transcription factor 4 (gut))
- Sirt6 (sirtuin 6)
- Klf11 (Kruppel-like transcription factor 11)
- Crk (Crk proto-oncogene, adaptor protein)
- Prkd1 (protein kinase D1)
- Klf3 (Kruppel-like transcription factor 3 (basic))
- Klf5 (Kruppel-like transcription factor 5)
- Klf2 (Kruppel-like transcription factor 2 (lung))
- Klf15 (Kruppel-like transcription factor 15)
- Bcar1 (breast cancer anti-estrogen resistance 1)
- Rbfox2 (RNA binding protein, fox-1 homolog (C. elegans) 2)

GO term: response to endothelin
Any process that results in a change in state or activity of a cell or an organism (in terms of movement, secretion, enzyme production, gene expression, etc.) as a result of an endothelin stimulus. Endothelin is any of three secretory vasoconstrictive peptides (endothelin-1, -2, -3).
Identifier: GO:1990839
Parent terms: is a response to peptide hormone
Child terms with annotated genes: cellular response to endothelin (13)
